GO term: regulation of G1/S transition of mitotic cell cycle
Species: Danio rerio
Database: Gene Ontology annotations
Description: Any signaling pathway that modulates the activity of a cell cycle cyclin-dependent protein kinase to modulate the switch from G1 phase to S phase of the mitotic cell cycle.
Identifier: GO:2000045
Parent terms: is a regulation of mitotic cell cycle phase transition; is a regulation of cell cycle G1/S phase transition
Regulates: regulates G1/S transition of mitotic cell cycle
Child terms with annotated genes: positive regulation of G1/S transition of mitotic cell cycle (4); negative regulation of G1/S transition of mitotic cell cycle (8)
Aspect: biological process
Evidence codes: IBA biological aspect of ancestor; IGI genetic interaction; IMP mutant phenotype; ISS sequence or structural similarity

Genes annotated directly (7):
- ambra1a (autophagy and beclin 1 regulator 1a): involved in, ISS
- ambra1b (autophagy and beclin 1 regulator 1b): involved in, ISS
- cdkn1a (cyclin dependent kinase inhibitor 1A): involved in, IBA
- cdkn2 (cyclin dependent kinase inhibitor 2): involved in, IBA
- pla2g4aa (phospholipase A2, group IVAa (cytosolic, calcium-dependent)): acts upstream of or within, IGI with ZFIN:ZDB-MRPHLNO-160426-1, ZFIN:ZDB-MRPHLNO-160426-2 PMID:26644349
- pla2g4ab (phospholipase A2, group IVAb (cytosolic, calcium-dependent)): acts upstream of or within, IGI with ZFIN:ZDB-MRPHLNO-160426-1, ZFIN:ZDB-MRPHLNO-160426-2 PMID:26644349
- top2a (DNA topoisomerase II alpha): acts upstream of or within, IMP PMID:33832859

Further genes annotated to more specific terms (11):
ccnd1, ccne1, cdkn1ba, dlg1a, dlg1b, e2f7, kank2, myo16, sass6, stil, waca
